# Cataract mental retardation hypogonadism

Organism: Homo sapiens
Source: Enrichr library Rare Diseases GeneRIF ARCHS4 Predictions
Set type: genes associated with a disease
Resource: https://www.ncbi.nlm.nih.gov/gene/about-generif

Genes (200):
RP11-173E2.1, EEA1, RHOBTB3, RO60, PAM, ERGIC2, PPP6R3, CHP1, UBE2V2, SAR1B, RAP2C, REEP3, DNAJC3, CALU, SEC11C, NAA20, RP11-758I14.3, TRIP11, FAM171B, TLK1, BZW1, DSTN, SEL1L, EDEM3, PRELID3B,
PAPSS2, SLC2A3, HIBCH, ARF4, RGPD6, PCSK2, THUMPD1, MORF4L2, GNAI3, TSPYL1, PLSCR2, ATP6V1D, SCGN, ZMYM1, CCNG1, CER1, PCDHA3, KLHL28, TMEM263, TMEM41B, ZNF23, RP11-460G11.2, ITFG1, VN1R12P, CEP15,
CXADRP3, MIER1, G6PC2, DNAJC10, ZFR, MSMO1, SNX13, SEC24A, PSME4, ATL2, DNAJB14, USP45, ERBB4, LSM12, STT3A, CPE, MTMR7, PFN2, MARCHF6, KIF5B, CXADR, COPB1, CYP51A1, LIN7C, EPS15,
SRPRB, TMEM33, CBR4, RP11-5A11.1, SC5D, UBA6, SAMD8, DST, RAB21, DUSP5P1, RGPD5, RIF1, FAM114A1, ORC3, TBL1XR1, CD59, SCG3, EIF4E, MON2, HERPUD1, SCOC, TMED7, ETNK1, ZNF571, HIGD1A,
RP11-134E15.1, NANP, CSNK1A1, CUL5, BAG4, ZDHHC2, RAP1GDS1, TTR, RAB1A, NAA15, UFL1, SKIC3, DERL2, SUGT1, RP5-1021I20.4, STAM2, NMNAT1P3, RNF6, SCG5, EPRS1, PPIL4, INO80D, RP11-33B1.1, PLEKHA1, CLOCK,
GCG, PIK3C2A, IDI1, GRPR, SLC41A2, C6orf62, CACUL1, PJA2, PGM3, RAB2A, PHTF2, SAR1A, SLC30A9, NUDT11, INS, ELL2, IER3IP1, DLAT, GAD2, SERINC1, ZBTB41, PDS5B, ERO1B, SLC35F5, CHMP5,
BET1, ACTR10, YIPF5, FAM76A, RIN2, NCKAP1, DCUN1D1, RSPRY1, SEPTIN10, CCDC90B, RP11-777F6.3, COPB2, UBE4A, SEC22B, COPS8, NDFIP2, ITCH, P4HA1, DLD, FNIP1, POLI, TMTC3, AASDHPPT, CDC42BPA, TRUB1,
CYSTM1, ARL1, SKP1, SEMA3E, AEBP2, SSR3, PCNP, ARHGAP5, SLC16A12, GOLGA4, SLC30A8, SSR1, ZNF451, RAB3B, MORF4L1, NAPG, PTEN, PPP1CB, PRPF40A, GOLT1B, SRP9, CALM2, ATAD1, SEC31A, IFT74
